protein maturation
Candida albicans SC5314, Gene Ontology annotations

Any process leading to the attainment of the full functional capacity of a protein.

Identifier: GO:0051604
Parent terms: is a protein metabolic process; part of gene expression
Child terms with annotated genes: protein folding (69); N-terminal protein amino acid acetylation (2); peptide pheromone maturation (5); attachment of GPI anchor to protein (4); protein processing (31); protein-tetrapyrrole linkage (1); CAAX-box protein maturation (2); GPI anchored protein biosynthesis (28)
Aspect: biological process
Evidence codes: IBA biological aspect of ancestor; IEA electronic annotation

Genes annotated directly (2):
- IMP2 (endopeptidase catalytic subunit): acts upstream of or within, IEA
- IMP1 (endopeptidase catalytic subunit): acts upstream of or within, IEA

Genes annotated directly: involved in, IBA (13):
CAALFM_CR00990WA, CAALFM_C702960CA, ISA1, SPC2, CAALFM_CR07670WA, CAALFM_C200600CA, ISA2, MIA40, MET18, CAALFM_C702550CA, SPC3, FGR10, CAALFM_C701440WA

Further genes annotated to more specific terms (135):
- RAM2 (bifunctional protein farnesyltransferase/protein geranylgeranyltransferase)
- STE24 (zinc metalloprotease)
- CAALFM_C210120WA (uncharacterized protein)
- SAP3 (aspartyl protease SAP3)
- CCT7 (chaperonin-containing T-complex subunit)
- GPI14
- TCP1 (chaperonin-containing T-complex alpha subunit)
- FMP28
- CAALFM_C402240CA (uncharacterized protein)
- PDI1 (protein disulfide isomerase)
- RCE1 (CAAX prenyl protease)
- CAALFM_C111110CA (tubulin-binding prefolding complex subunit)
- GWT1 (glucosaminyl-phosphotidylinositol O-acyltransferase)
- AHA1 (Aha1p)
- CAALFM_C505210WA (uncharacterized protein)
- SSA2 (Hsp70 family chaperone)
- CAALFM_C502320CA (uncharacterized protein)
- CAALFM_C203420CA (uncharacterized protein)
- CAALFM_C110820CA (aspartyl aminopeptidase)
- CHS7 (Chs7p)
- GUP1 (O-acyltransferase)
- MDJ1 (Mdj1p)
- CAALFM_CR08420WA (uncharacterized protein)
- CCT6 (chaperonin-containing T-complex subunit)
- KEX2 (kexin)
- YKE2 (tubulin-binding prefolding complex subunit)
- CAALFM_C200700WA (m-AAA protease subunit)
- CAALFM_C209620WA (protein disulfide isomerase)
- SSB1 (Hsp70 family ATPase)
- SAP10 (aspartyl protease SAP10)
- CAALFM_CR04650WA (uncharacterized protein)
- CAALFM_C101950CA (uncharacterized protein)
- CAALFM_C405860WA (tubulin-binding prefolding complex subunit)
- CAALFM_C505040WA (putative glycosylphosphatidylinositol-alpha 1,2 mannosyltransferase)
- RBP1 (peptidylprolyl isomerase)
- CAALFM_C114090WA (uncharacterized protein)
- ROT1 (Rot1p)
- SAP1 (aspartyl protease SAP1)
- CDC37 (Cdc37p)
- CAALFM_C402780WA (chaperonin-containing T-complex subunit)
- CAALFM_C301140WA (uncharacterized protein)
- SMP3 (glycosylphosphatidylinositol-alpha 1,2 mannosyltransferase)
- MCD4 (mannose-ethanolamine phosphotransferase)
- CPR3 (peptidylprolyl isomerase)
- SAP5 (Sap5p)
- CAALFM_C500040CA (GPI-anchor transamidase subunit)
- SAP8 (Sap8p)
- CAALFM_C500350CA (uncharacterized protein)
- GIM5 (Gim5p)
- HLJ1 (type I HSP40 co-chaperone)
- KAR2 (Hsp70 family ATPase)
- VPS34 (phosphatidylinositol 3-kinase)
- CAALFM_C301070CA (uncharacterized protein)
- GPI1 (phosphatidylinositol N-acetylglucosaminyltransferase)
- SAP2 (Sap2p)
- AFG3 (AAA family ATPase)
- CAALFM_C407200CA (putative lipid phosphatase)
- CAALFM_C601460CA (uncharacterized protein)
- CAALFM_C502010CA (uncharacterized protein)
- CAALFM_C700210CA (uncharacterized protein)
- ERI1
- SSQ1
- SIS1 (type II HSP40 co-chaperone)
- SSC1 (Hsp70 family ATPase)
- ERO1 (ER oxidoreductin)
- MSI3 (adenyl-nucleotide exchange factor)
- SBA1 (Hsp90 cochaperone)
- CAALFM_C305550CA (uncharacterized protein)
- ENV7
- CCT2 (chaperonin-containing T-complex subunit)
- GPI15
- CAALFM_C102380CA (Arf family GTPase)
- KEX1
- HCH1 (Hch1p)
- CNS1 (HSP70/90 family co-chaperone)
- CYC3 (holocytochrome c synthase)
- CCT8 (chaperonin-containing T-complex subunit)
- CAALFM_C601130WA (uncharacterized protein)
- GPI19 (phosphatidylinositol N-acetylglucosaminyltransferase)
- CAALFM_C704170WA (uncharacterized protein)
- GPI7 (mannose-ethanolamine phosphotransferase)
- SAP6 (aspartyl protease SAP6)
- VPS36 (ESCRT-II subunit protein)
- YPS7 (putative aspartic endopeptidase)
- JEM1 (Jem1p)
- CAALFM_C703860WA (proteinase B)
- CAALFM_C403130WA (GPI-anchor transamidase subunit)
- SAP7 (Sap7p)
- CAALFM_C404090CA (calnexin)
- CAALFM_C305360CA (uncharacterized protein)
- VPS23 (ubiquitin-binding ESCRT-I subunit protein)
- SSZ1 (Ssz1p)
- GPI2 (phosphatidylinositol N-acetylglucosaminyltransferase)
- CAALFM_CR09240CA (uncharacterized protein)
- CAALFM_C300950CA (peptidylprolyl isomerase)
- MGE1 (Mge1p)
- DFG16 (Dfg16p)
- CAALFM_C302210CA (uncharacterized protein)
- HSP78 (chaperone ATPase)
- ZPR1 (zinc finger-containing protein)
- STE13 (Ste13p)
- CAALFM_C601120CA (protein-S-isoprenylcysteine carboxyl O-methyltransferase)
- HSP60 (chaperone ATPase)
- GPI13 (mannose-ethanolamine phosphotransferase)
- CAALFM_C300470WA (uncharacterized protein)
- SAP9 (aspartyl protease)
- CAALFM_C503120WA (GPI-anchor transamidase subunit)
- VPS28 (ESCRT-I subunit protein)
- CCT3 (chaperonin-containing T-complex subunit)
- SAP4 (Sap4p)
- CAALFM_C601370WA (uncharacterized protein)
- CPR6 (peptidylprolyl isomerase)
- HSP90 (Hsp90 family chaperone)
- CAALFM_C601470WA (uncharacterized protein)
- HSP104 (chaperone ATPase)
- SPT14 (phosphatidylinositol N-acetylglucosaminyltransferase)
- ARV1 (sterol homeostasis protein)
- LHS1 (Hsp70 family chaperone)
- CYP5 (peptidylprolyl isomerase family protein)
- CWH43 (Cwh43p)
- ZUO1 (zuotin)
- DPM1 (dolichyl-phosphate beta-D-mannosyltransferase)
- YDJ1 (type I HSP40 co-chaperone)
- SNF7 (ESCRT-III subunit protein)
- CAALFM_CR03220CA (cysteine protease)
- CAALFM_C206950CA (putative metalloprotease)
- CAALFM_C305120CA (tubulin-binding prefolding complex subunit)
- CAALFM_C401760WA (peptide alpha-N-acetyltransferase)
- CCT5 (chaperonin-containing T-complex subunit)
- CAALFM_C302030WA (rhomboid protease)
- CYP1 (peptidylprolyl isomerase)
- CAALFM_C503460CA (uncharacterized protein)
- GPI8 (GPI-anchor transamidase)
- CAALFM_C104280CA (GPI-anchor transamidase)
- HSP70 (Hsp70 family chaperone)
